Organism: Danio rerio
Source: Gene Ontology annotations
Aspect: molecular function
Evidence codes: IBA biological aspect of ancestor; IEA electronic annotation; ISS sequence or structural similarity

Genes annotated directly (3):
- cdaa: enables, IEA; IBA
- cdadc1: enables, ISS
- zgc:103586 (zgc:103586): enables, IEA

GO term: cytidine deaminase activity
Catalysis of the reaction: cytidine + H+ + H2O = uridine + NH4 and deoxycytidine + H+ + H2O = deoxyuridine + NH4+.
Identifier: GO:0004126
Synonyms: (deoxy)cytidine deaminase activity
Parent terms: is a hydrolase activity, acting on carbon-nitrogen (but not peptide) bonds, in cyclic amidines; is a deaminase activity
